# Acute appendicitis NOS (disorder)

Organism: Homo sapiens
Source: DisGeNET, all sources
Class: Disease or Syndrome

Score 0.1 to 0.3 (1):
CRP

Score below 0.1, mostly text-mined (42):
- ALB (albumin)
- ADM (adrenomedullin)
- AVP (arginine vasopressin)
- RUNX3 (RUNX family transcription factor 3)
- DEFB1 (defensin beta 1)
- DEFB4A (defensin beta 4A)
- EDN1 (endothelin 1)
- HMGB1 (high mobility group box 1)
- IL3 (interleukin 3)
- IL5 (interleukin 5)
- IL6 (interleukin 6)
- IL6R (interleukin 6 receptor)
- CXCL8 (C-X-C motif chemokine ligand 8)
- IL9 (interleukin 9)
- IL10 (interleukin 10)
- CXCL10 (C-X-C motif chemokine ligand 10)
- MYH9 (myosin heavy chain 9)
- NAGLU (N-acetyl-alpha-glucosaminidase)
- NHS (NHS actin remodeling regulator)
- SERPINE1 (serpin family E member 1)
- PITX2 (paired like homeodomain 2)
- PLAU (plasminogen activator, urokinase)
- PTX3 (pentraxin 3)
- SAA1 (serum amyloid A1)
- SAA2 (serum amyloid A2)
- SCN7A (sodium voltage-gated channel alpha subunit 7)
- CCL3 (C-C motif chemokine ligand 3)
- SELPLG (selectin P ligand)
- SOD1 (superoxide dismutase 1)
- TFE3 (transcription factor binding to IGHM enhancer 3)
- UCHL1 (ubiquitin C-terminal hydrolase L1)
- SMUG1 (single-strand-selective monofunctional uracil-DNA glycosylase 1)
- PLA2G15 (phospholipase A2 group XV)
- NBAS (NBAS subunit of NRZ tethering complex)
- DEFB103B (defensin beta 103B)
- ACSS2 (acyl-CoA synthetase short chain family member 2)
- HAMP (hepcidin antimicrobial peptide)
- ACCS (1-aminocyclopropane-1-carboxylate synthase homolog (inactive))
- LRG1 (leucine rich alpha-2-glycoprotein 1)
- IS1 (Adolescent idiopathic scoliosis)
- DEFB103A (defensin beta 103A)
- DEFB4B (defensin beta 4B)

UMLS: C0085693
